Organism: Homo sapiens
Source: Harmonizome
Sets of proteins targeted by drugs by data aggregation

## GO-203-2C
Genes: MUC1

## OLOMOUCINE
Genes: CDK5, CDK2, CYP1A2, CYP2D6

## CARBOPROST TROMETHAMINE
The tromethamine salt of carboprost. It is used as an abortifacient agent that is effective in both the first and second trimesters of pregnancy. (Chemical Entities of Biological Interest Ontology, CHEBI_3404)
Genes: PTGER1, PTGFR

## CEFTAZIDIME ANHYDROUS
Genes: HLA-B

## EPOETIN BETA
Genes: EPOR

## 4Α-PDD
Genes: TRPV4

## (R)-16 [PMID: 32267688]
Genes: PPARA, PPARD, PPARG

## [111IN]DOTA-NOC
Genes: SSTR3, SSTR5, SSTR2

## (-)-U-50488 METHANE SULFONATE
Genes: KCNH2

## 12S-HETE
Genes: LTB4R2

## TCS 2510
Genes: PTGER4

## N/OFQ-(1-13)-NH2
Genes: OPRL1

## MK-5435
Genes: GRM1

## GAL-B2-MPEG4
Genes: GALR1, GALR2

## NITROSOUREA COMPOUND
Genes: HPRT1, MGMT

## MIGALASTAT HYDROCHLORIDE
Genes: GLA

## COMPOUND 5 [PMID: 28038940]
Genes: MAP3K7

## PASIREOTIDE
Genes: SSTR5, SSTR1, SSTR3, SSTR2

## PI3KBETA INHIBITOR AZD8186
Genes: KRAS, PTEN

## ACEPROMETAZINE
Genes: HRH1

## PA451
Genes: RXRA

## ENCAINIDE
Genes: SCN5A

## COMPOUND 20 [PMID: 37522273]
Genes: NPR1

## LUTROPIN ALFA
Genes: LHCGR

## TUBULIN INHIBITOR ALB 109564 DIHYDROCHLORIDE
Genes: TUBB

## [125I]XCL1 (HUMAN)
Genes: XCR1

## SELECTIVE CYTOKINE INHIBITORY DRUG CC-1088
Genes: VEGFA, PDE4A, PDE4B, PDE4D

## PATRITUMAB DERUXTECAN
Genes: ERBB3, TOP1

## FILGOTINIB MALEATE
Genes: JAK1, TYK2, JAK3, JAK2

## PROTHROMBIN
Genes: F2


Collection: DGIdb Drug Targets 2026
